DRAP1 (DR1 associated protein 1)
Homo sapiens, ChEA3 tissue library, upper GI

Content: genes co-expressed with the factor in samples of this tissue

Co-expressed genes (300):
RABAC1 MIF NDUFB8 RPL29P19 PHPT1 PCDHA13 GABARAPL2 RPS26P6 TCEAL4 BEX1 CRABP1 PRDX5 NDUFB2 PRPH PRDX2 PHOX2A UCHL1 DYNLL1 GAP43 BEX5 PEBP1 CFL1 HOXD4 SULT4A1 EEF1GP7
CAMTA1 VAMP2 SRP14 EMC6 CPNE8 MAPT NDUFB7 ATP5MF SYT11 LIX1 RP11-317B17.3 ELAVL3 L1CAM SMIM29 TCEAL2 RP11-227H15.7 PLPPR2 PCSK1N CTD-3141N22.1 RP1-161C16.1 NDUFB1 AC092638.1 SYN1 RPSAP44 RP11-692M12.5
VPS28 RP11-342F17.1 TIMM8B RP11-304F15.5 RP11-63K6.4 GNAO1 MAGED4B RP11-178L8.4 HOXD3 BASP1 SYNGR3 GPS1 TMEM59L MTMR9 MAP6 RTN1 GRID2IP MRPS24 RP11-392O18.2 PHOX2B COX6B1 MRPL43 GNG3 TMSB10 ST8SIA3
STRA13 BSCL2 TUBB2A PMCH CHGB NICOL1 BEX2 CD160 GARIN6 NELL2 LSM7 HSD17B10 COX8A RET OLFM2 COX6A1 ARF4 TMEM121B TRAPPC1 SCG5 C1orf56 ST8SIA2 DPYSL5 CHRNA3 TPT1P4
NEFL RBP1 NDUFS5 TUBB3 FXYD6 OLFM1 DLX6 PSMB7 MLLT11 AMER2 TUBB2B SNU13 VAMP5 CPLX2 AC108463.2 ECHS1 YIF1A RPL21P107 CTD-2616J11.11 AC092641.2 NOL4L MRPL41 SYT1 RAMP1 UQCRB
FBLL1 PLGRKT SELENOW NKIRAS2 HPRT1 SCG3 ATP6V0B STMN4 DYNLT1 ITGAD ATP2B2 MAP2 NDUFA3 ARHGDIG ELOB GMPSP1 CRIP2 FAM177A1 SPATA9 ELAVL4 HSP90AA5P MTRES1 JPT1 LRFN2 POLR2K
ATP1A3 PSMB6 GSTA4 IL1RAP NUDT11 MYL6 PGM2L1 NCOA7 CUTA MAB21L1 UNC5D NOP10 RPS26P13 HAND2 PALM2AKAP2 FBXL16 ATP8A2 TMEM14A NCAM2 PTPN5 ATCAY CIAO2B DYNC1I2 PAFAH1B3 RPL23AP44
NCAM1 NDUFB9 PFDN5 IRF5 TRIM67 SEZ6L FAM131C CHRNB4 MAP1LC3A BBLN CALM2 BUD31 ATP6V1G2 NCF4 PTGER3 NPY SCG2 ACOT7 SAMM50 THY1 ATP5MGP2 LDOC1 OR12D3 HCRTR2 RP11-568J23.1
HSBP1 INA KATNAL1 TBCB BCAS2 CDK5R1 RTN4 NWD2 RAMP2 RPL7P26 PAXX TAS2R14 YIPF3 BEX4 F7 ATP5MC1 TMEM147 AC091654.7 CEND1 COX4I1 PCBP3 DYNLRB1 SUMO2 CORO2B SLC25A4
PCDH19 PSMG3 UBL5 COX6CP17 TAFA5 ATP5MC2 TRPT1 AP3S1 VIP CHN1 PSMC1 RIMBP2 OST4 MTFP1 SLC23A1 TMEM160 YWHAQ CFAP298 PRORSD1P HMGB1P12 PNMA1 ACHE RP11-152F13.10 CSRNP3 DGUOK
POP7 NDUFA13 CTD-2384B9.1 NDUFB11 EDF1 SPAG7 HINT2 MTND4P34 KNCN ZDHHC8BP GABARAP SPAG11B ASS1P7 TMEM35A ARL3 NAP1L5 SREK1IP1 PSMA7 ZNF697 SYT4 ARPP21 CFAP20 ASB12 RP11-101E5.7 BEX3
SLC5A8 U2AF1L4 STARD3NL COX7A1 POMP PSMC5 LUZP2 DLX5 PHB1P10 AC009336.19 NDUFC2-KCTD14 RP11-804H8.5 TMEM178A SIVA1 MRPL53 MMAA RP11-30B1.1 HNF4GP1 KRTAP9-8 AC090804.1 FSD1 ASTN1 DCX NDRG4 MRPS26
